Set: NR1D2
Species: Homo sapiens
Database: Harmonizome dataset JASPAR Predicted Human Transcription Factor Targets 2025
Description: nuclear receptor subfamily 1, group D, member 2. This gene encodes a member of the nuclear hormone receptor family, specifically the NR1 subfamily of receptors. The encoded protein functions as a transcriptional repressor and may play a role in circadian rhythms and carbohydrate and lipid metabolism. Alternatively spliced transcript variants have been described. [provided by RefSeq, Feb 2009] (NCBI Entrez Gene Database, 9975)
Link: https://ncbi.nlm.nih.gov/gene/9975
Set type: transcription factor
Association: target gene-transcription factor associations predicted using known transcription factor binding site motifs
Measurement: association by computational motif search

Genes (2500):
MARVELD3, CD300A, LINC02762, CRLF2, TTLL8, H3C7, H4C15, VAMP7, ATP8A2, FAM120C, H2BC4, GOLGA2, SLC17A4, FAM25G, NLRP4, KRTAP10-2, JPH2, B3GALT4, VANGL1, GNLY, PRCD, DDX3Y, CACNG8, ASF1B, SCAF1,
KRTAP2-3, MC1R, TSPAN3, ZDHHC12, DDTL, KLKB1, CT45A1, RRAS, LMNB2, FGF13, ATAT1, CCDC120, STK4, WDFY1, CCDC178, CIMAP1A, RIBC1, HNF1A, CFAP46, MESD, WDR24, GOLGA6A, MARVELD1, FZR1, AICDA,
EXOC3L4, GOLGA8G, IQGAP1, RD3L, SPANXA2, TSPOAP1, PTPRA, SLC25A20, NAPSA, ZNF843, ASMT, NANOS3, NECAB2, LPIN1, ZNF679, MRPL4, PHKB, OR4F17, TBCE, ORAI2, HLA-DRB3, TRAPPC8, OAZ2, ATF3, MATN2,
FGGY, CLTA, NCR3LG1, VEGFA, IL9R, PILRB, SPDYE8, OPN1MW3, ZNRF2, MRPL40, H2AC11, TMEM177, CDK5, PPAN-P2RY11, UBE2Q2, HLA-DOA, OBSL1, SLC22A8, GALP, GDF15, TBC1D10A, NCKIPSD, IFNK, MYG1, P4HA3,
LINC02268, CHMP6, LMTK2, SLC4A9, RASSF7, UGT3A2, F12, ITM2C, GUCA1B, FES, IGFLR1, NMRAL1, IFRD1, SEMA3E, MOGAT2, CORO7-PAM16, PHLDB1, ARPIN-AP3S2, KRTAP24-1, ZBTB48, ATP1A4, ITPR3, RNASE8, OR1D2, MAK16,
MMGT1, SERPINE1, TSPO2, TOPAZ1, XAGE1A, HTRA1, RHOBTB3, NBPF12, LEMD3, CNEP1R1, GOLGA8R, GOLGA8O, CALHM3, PLSCR3, KRTAP19-3, YOD1, CHRFAM7A, GLT6D1, RNF123, ARRB1, EIF1, CCRL2, UBQLN3, GLE1, LTBP1,
TBC1D3I, ITGB3, SYT8, UGT2A2, NR0B2, TTC39C, CIMIP1, PTRH1, KPNA5, CTSB, ABCC10, TRIM6-TRIM34, FAM240A, OSBP2, PCYOX1, DAPP1, CUL9, KCTD11, IFNL2, KLC3, SEC23A, IGLL5, TRIM35, ZNF707, SLC4A2,
LRRC37A3, CLK3, PAIP2, OR5M11, SCNN1D, CNOT6, OR5AU1, SGK3, FBF1, GOLGA6L6, GOLGA6L24, GOLGA6L26, SPNS1, KRTAP10-5, ZNF765, APOA2, PKMYT1, ELMOD3, RETSAT, FAM181A, CPNE4, TICAM1, F7, RASIP1, DRAM2,
FLRT2, KRTAP11-1, NPRL2, GOLGA8K, GLTPD2, SFTPA2, CNRIP1, EEF1AKMT3, CD37, CLPS, TPPP2, AXL, KIT, HMGB4, KRABD4, GOLGA6L10, REM1, SLC12A9, FRAT1, NUP133, SLC7A8, EVI2B, CD1E, KRTAP2-2, DNAJC5,
MRPL13, CCM2, NOTCH4, CD300C, METTL1, PCDH10, KRTAP10-1, RNF223, WBP1, AGXT2, ECSIT, PDE6G, PLA2G2A, NPS, VN1R5, OR10D3, SMC1A, XRRA1, CROT, GALNT15, NDNF, C1QTNF4, CLK4, OGN, SPACA4,
MOGAT3, KRT39, TIMP1, LINS1, COLEC12, KRT81, NHLH1, PRR20E, SRRM5, GPR32, RCVRN, GPRC5C, MICALL1, ATP10D, MAGEA9B, SPMIP11, RFX2, TCF7L2, DDX19A, MOGAT1, MLLT11, TIMM8A, PLCXD1, RBMS3, GOLGA7,
SHBG, MS4A6E, GTF2IRD1, PTCRA, COQ8A, ATP5MC3, INSL4, CYP4F22, MFAP5, GSDMC, SEC14L4, FRMPD1, SMIM36, TMEM191B, AFF4, ATP6V0C, TRIM10, TAF1, BHLHE40, DDX10, ENTHD1, FKBPL, SMIM33, OR52B2, BCL2L1,
TPSD1, ZNF324B, WASHC2C, HMGB3, CABP4, GZMM, OR7C2, NT5DC1, OBP2A, GRN, CD200, WT1, TBCB, MMP24OS, SMIM31, UGT2B17, GPR75-ASB3, GPR75, CDY2A, SERPINA3, CITED1, NDUFA6, LCNL1, SNF8, IGFL1,
CYRIA, ECRG4, TMIGD2, AGAP4, FAM162B, LSMEM1, SPICP3, S100PBP, CTHRC1, MYADM, TRPM2, LCE3C, SPANXB1, WDR83OS, LIMK1, MAP7D1, SP2, RPP38, ZNF676, CLN3, EI24, HTR3C, VPS72, SLC2A2, IRGC,
AGBL1, NEUROG3, LOXL2, HAS3, RPL28, HLA-A, P2RX3, MRPS17, EPS8L2, TMEM145, TRIM2, COMMD9, EXTL3, DCDC2B, GTF2H4, ADSS2, GCNT1, PTPMT1, PTAFR, SLC9A5, MAST2, TRPV5, RNF207, RTL8B, CDC14C,
UGGT1, HRNR, MLPH, TESMIN, TUBB, IL10RA, NOX5, OAS1, LEPROT, HPCA, CACNA1F, SMIM21, SUMF2, TPRN, UBN2, PCDHGC4, SELPLG, GOLGA6L2, NOLC1, POLH, XPO5, ATAD5, NCAM1, LYZ, NLRP7,
FAM221B, SLC38A9, IL17RE, KIF1C-AS1, SCAND3, SEPTIN8, CRHBP, MAP1S, CHRNB3, VCX3A, BPIFA2, SLC30A5, RNASE13, REP15, TCF7, DEFB109B, AASDH, OR4N2, CMKLR1, TTC24, KIR3DL3, ARL6IP4, CYFIP1, HRH4, RCCD1,
ZNF839, ZNF572, AZIN2, KCNJ6, D2HGDH, ACTR3B, SPATA17, ERVV-2, B4GALT2, RGPD1, SPATA31C1, REELD1, BPNT1, SPMIP7, CCDC87, CCS, UVSSA, MOCS1, HNRNPAB, DUT-AS1, CLCN6, KLK13, DDX18, GTF2F1, PXDNL,
USP32, OR7G1, PRDX4, PHGDH, GRPEL2, SCYGR5, PGAM4, IL34, TSHR, KRABD1, CA4, GAL3ST3, CCSER2, SYS1, NOP2, FOXE3, GALNT2, CTDSP1, CLDN4, BICRAL, GNPDA1, HMGCLL1, ZNF208, IGSF21, GOLGA6L1,
GPR42, RAB27B, INSC, PARP9, MYADML2, SPTBN4, IL18R1, OR5T1, RHOBTB1, IFT43, HNRNPM, HOXC12, ABCF1, CCDC200, PTGS2, TRIP11, LCE6A, KRT85, TMPRSS3, GOT1L1, GADL1, KCNC1, AMPD2, NT5C1A, LRRTM4,
GLTP, INTS8, TP53I3, PMPCB, FSCN1, BAG2, ADAP2, TEFM, ATP6V0A1, ZBED2, PAX2, MUCL1, C2CD5, MLST8, MT1A, RBP7, IL3RA, SGPP2, ENG, POLL, SPEM3, OR2L3, ASB16, SMARCB1, NANOS2,
SLC23A1, H2AC4, IFNL1, OR6C4, LY75-CD302, B4GALNT2, LCN12, AP3S2, PEX5, EIF2AK4, GIMAP5, ARHGAP23, SCIMP, VMA21, SLC35G3, TAGAP, SHOC1, PEX3, SLC25A47, DDX59-AS1, CD72, UCK2, TMCO1, ARMC10, RBMS2,
CALHM6, LPAR2, LRCH3, FAM236B, AVEN, DNMT3L, ZSWIM1, ZNF518A, IQCF1, SMIM7, PLEKHM1, C1QBP, LENG8, TNS2, WDR36, RFXANK, ZC3H11C, OR2H1, OR11A1, ZIM3, NAMPT, CACNA1D, EFCAB9, ARAP2, MYOZ3,
RPS6KL1, AMN, TKTL2, TPGS1, DNAJC5B, EML6, E4F1, ZNF774, SEMA4C, CASP7, ERVK3-1, TBATA, CCL3L3, NUPR1, THOC1, HSD17B4, ARHGEF6, SLC22A6, RRAD, OR10X1, PPM1N, MED30, RAD51B, LDHA, DRICH1,
CGB1, CARD8, SMIM29, TRIM52, SYCE3, IFNA16, MS4A13, TMEM134, SPDYE18, FBXO4, IRAK3, RHPN1, DOC2A, PPP1R15A, LAMC2, TRIM54, REXO2, NEUROG2, MRS2, NUDT11, TRIM38, FREM3, UBASH3B, WWP1, MS4A15,
RELA, LRRC2, SSU72L6, SSU72L3, IQCF5, CLBA1, PDP2, SPEM2, EYA2, HSPB2, ATOH8, PPP2CB, KIR2DL3, LURAP1, HPDL, H2BC17, CTRB1, CCL3, PCMTD2, DMTF1, TBC1D26, GAGE12B, ZNF280D, FREY1, ZFP30,
RNF220, DST, BEND6, KCNJ10, FMC1-LUC7L2, RHOXF2B, SH3BP5, MFNG, RGS18, SLC11A1, APOC1, ODAPH, TMPRSS11F, SLC9C1, HMGA2, ZNF333, LACRT, PDE4DIP, OR1I1, VWA7, SOX8, LMF1, NCKAP1L, LRRCC1, PINX1,
KHDC1L, OR11H4, RNF8, OTULIN-DT, PGBD1, USP40, ZNF730, FOXO1, EPRS1, SPTLC3, PPCDC, SLC9C2, HSFX2, MINAR2, MANBAL, NLRP11, ARHGEF9, SCO2, LACTBL1, LPCAT2, DNM2, TGFBI, HTR3E, GRIK5, LRRC14B,
ZDHHC13, KRTAP10-3, TRIB3, MAGEB16, PRDX1, AP5S1, DENND2A, UST, OSR2, MRFAP1L2, HTATIP2, SH3BGRL, LCA5L, ASAH2B, TRMT1L, SPDEF, PRPF3, PIGC, FIGNL1, SYN1, PPP3R1, PTGFR, NPHP1, KCNJ11, GPC3,
SPAG11B, ZNF623, LAP3, CERCAM, RAB26, TGM4, PABPC3, MSH6, SAXO5, TADA3, ARPC4-TTLL3, FXN, XAGE2, TMOD4, CRCP, ZNF492, FUT5, ETDB, F13A1, UNC45B, DGAT1, CDY1, CD36, GPR82, NPVF,
SUSD3, PAM16, ZNF100, LAMB3, TNNT3, OR2M5, LGALS3, DNAJA3, PGLYRP2, BTBD19, USP6, NDEL1, HBA1, HBA2, RPF2, ZNF221, POU4F3, NKPD1, FAM156A, TDG, UQCC6, ZNF429, RASSF3, ZNF335, AKR1A1,
PLIN2, INPP5B, GPC6, NDUFB6, TSTD1, IDNK, CCNO, WASHC2A, KRTAP19-8, TAS2R38, RFPL1, DRD5, KBTBD2, CPA5, RABEPK, TFR2, RPP21, PGAP3, DENND3, SPATA1, KPNA6, TRAPPC12, GUCA2B, ZBTB32, CPSF2,
ZNF70, ZNF69, KIAA1755, LTB4R2, SASH3, STING1, LYPD6B, MYL2, CYB5R4, CTDNEP1, EIF3A, PAQR6, MYT1, ATP6V1G2, MUC16, VCL, SLC2A5, CITED2, EPHA1, AKAP6, MAGEC3, MPP3, OR2A2, BMS1, TMEM214,
LTV1, PRKCA, HLA-DMB, ADAM12, TMEM62, KLHL12, CLEC3B, YPEL4, ZNF761, SLC51B, CALR3, RDH8, PSMD2, TEKT4, PVALB, TMEM191C, UBE2D1, ZNF311, NECTIN4, SEC16B, IDO1, GARIN4, IKBKG, PLAAT3, RNASEL,
VEZF1, ZNF574, SHISA5, KRTAP5-11, CADPS2, GLIPR1L2, MROH5, LDLR, RNF103-CHMP3, DCLRE1C, ZNF713, TICRR, SLC4A5, TGIF2LX, STAMBPL1, KRTAP5-10, ALDH1A2, ESRRA, PFKFB3, ITIH6, SYCE2, AGBL2, HIGD2B, BBS4, OR11H2,
ST3GAL3, CHD3, ASDURF, ZNF718, OSBPL10, MUC20, RXYLT1, FBXW9, GDNF, HSPA1B, ADAMDEC1, AHRR, FYB2, CNIH4, GDF10, ABHD2, ASGR2, COX7B2, MRFAP1, ADGRG4, ZNRF3, IRAG1, INPPL1, FSTL3, CTSC,
WDR44, TCP10L, NUDT17, LARGE2, BPIFA1, CCDC88B, IL23A, TNFSF8, ZNF581, ZNF580, GLYATL2, DYNC1I2, RABL3, SSX3, HIF3A, MDFI, ACTG2, TWNK, BMX, SH3TC1, LXN, KCNJ15, DMAC2, SPINT1, TMEM60,
TIMCC, EIF1AY, EGFL8, ANKRD35, CAPN11, SLC35E3, EPX, GUCA1ANB-GUCA1A, CAMKK1, RCAN2, MT1HL1, NAF1, ZBTB35, DUSP11, FAM237A, PLS1, GMPPB, UTP11, HOMER2, GALNT8, POLR1B, CBY2, PRAMEF1, ABHD17A, NDFIP1,
MSANTD5, KLK14, SNX9, PDCL, GLYCTK, NFKB2, TARP, PRIMPOL, PRPF38B, ZNF354C, CRABP2, NEUROD2, BTK, RPL36A, NEXN, LRFN3, HSPA1A, HSPA1L, POLR1H, SPATA4, OLIG2, RLBP1, AKTIP, STIM1, MIX23,
MMP12, OR4F6, ATP6V0A2, VAMP3, RTN3, ACBD5, NOA1, POLR2B, FOXR1, PSMD9, ZAR1, DSPP, ZP4, ENTREP1, BOK, CENPS-CORT, NUTM2D, NUTM2B, NUTM2A, PATL1, SLC24A4, ECM1, TTBK1, PLEKHM2, IL22RA2,
PTPRU, RPL10A, NQO2, SMPDL3B, CD27, OR52E8, ZNF585B, TUBE1, TLDC2, LRRC69, NAA15, TNFRSF6B, RAB17, ZNF175, UFC1, RSPH9, KRT17, ABCG1, OSBPL11, METTL6, FTSJ1, RPL27A, TRIM66, SLU7, PTTG1,
UAP1, MAGED1, ZNF165, CRYBA2, NOSIP, THAP11, SYDE2, MTHFR, FAAP100, PLCE1, ZBTB1, PPARGC1B, ADAMTS14, GSTT2B, SPINT2, CYP2E1, CHRNA9, FOSB, FANCG, TBC1D3G, SERPINB2, NYX, RFC5, SLC38A6, TRMT5,
OR10G8, LRRC66, MAP4K1, SIGLEC12, SLK, TIPE2, PCDH18, LOXL3, VTN, SLC36A2, SNX27, NUDT10, ADCK2, STPG3, TPSB2, U2SURP, CCDC187, MIB2, ABCB7, COQ5, AAK1, PGCKA1, SEPTIN5, MYO7B, FLNC,
GUK1, IL13RA2, INPP5D, IGF1, TMEM270, CBX2, PRSS58, PGK2, PTPN6, CD38, TM4SF18, SLC35G6, HMGXB3, PDCD11, ATP5MK, RGSL1, TMEM67, OSR1, PTPRCAP, STK16, GLB1L, TLR3, TAAR1, GTF2H2, LILRB2,
ABLIM3, SERHL2, DDIT3, ZNF2, OR1M1, TCP11, CRIP3, DNAJC17, ZFYVE19, LIM2, GBP6, TMEM74B, FMO4, TRIM58, PRIM2, WFDC9, DNASE1L3, DCAF7, CENPK, PPWD1, KCNE1, GDPD3, EXOC3, NHERF4, CD74,
CEP70, ZNF501, GTF2IRD2B, TLL1, RELT, PRPF8, CCDC144A, TRAPPC14, FCGR3B, DNAJB13, OR8B12, DPEP3, HCFC1R1, TSPAN15, LYPD2, MAGED4, CEACAM16, ADGRV1, PTPN20, DCAF4L1, KRT77, TDRD1, KANSL1, PSMC2, MUSK,
MEGF9, NBPF10, ARSD, PEBP1, VSIG10, UGT2A3, ZNF891, ZNF10, SLC25A23, IGFN1, KRTAP26-1, COL25A1, POLK, HIF1A, PPP4R3C, DRC1, STAU1, CA5A, AKAIN1, CXCL10, MEIOB, PROZ, REEP4, RAB5IF, OSMR,
SLCO1A2, ASXL3, SLC27A2, DISP1, ABT1, PLEKHF1, EHBP1, ALOX15B, SWI5, PRR36, CMYA5, EHF, OR51F1, PRAMEF2, RER1, SVEP1, OVOL1, AWAT2, KRT83, ADRA2A, SLC38A1, TMEM123, HDAC1, ERVFRD-1, IL31,
CERKL, NEUROD1, FOXC2, RBM34, TBR1, NCF1, BPIFB2, HIGD1B, TMSB10, MARVELD2, PRM3, TEX51, SPATA7, DNAI2, RUNX3, KLRG2, IMPG2, TSPAN12, CATSPER1, NCEH1, HSH2D, SMIM23, MAGED4B, ESAM, GNAT2,
HSD3B1, DLST, SAXO3, JCHAIN, TEPSIN, TMEM218, NLE1, SLC13A2, CLEC4D, NOL12, TEKTIP1, RPS19BP1, SELENOV, SLC39A1, HERC6, GPR25, CD200R1, MYF6, ZNF526, TNFRSF10C, TANC1, HILPDA, PHF24, PNOC, OGFOD2,
BPY2C, TTYH1, TCF23, PLCXD2, KRT7, SHCBP1, NPIPB9, AMY2B, UTP15, ANKRA2, PTMS, PAIP1, SRMS, GTF2I, TFB2M, CNST, FOXD4, CFAP97D1, H3C13, UFSP2, CFAP96, IVNS1ABP, STK17B, CREB3L3, SCYGR4,
LGALS12, TRAF7, TATDN1, ZNF260, SCCPDH, HCRTR1, PRAME, DNAJC6, KCNA1, CDC42BPG, OR4A47, GIPR, TMEM42, IL17REL, GPT, INPP5J, CDX1, PKD1L2, GNG11, MEIS3, KRTAP3-1, FAM222A, SMIM40, CPNE1, HSD3B7,
ATP2B4, HFE, SLAMF9, TBC1D3, GRXCR1, TBC1D3B, TOP3A, PARP14, SLC46A3, MICA, EDNRB, VASP, CLEC20A, SMARCC2, GK3, CLIC1, ADAT2, ARHGAP8, AGER, RIPOR1, FAM186B, KIAA2012, PYDC1, UBE2T, BLOC1S5,
UROD, PEPD, BEST2, PIGX, SPAG7, CCL14, SLC7A9, STIMATE, STIMATE-MUSTN1, AOAH, AEN, MRPL33, ATG5, NRBF2, CCDC149, DCAF15, MTMR9, PCDH12, MTFR1, GUCY2F, SMYD5, POLG2, ICAM3, IL17C, PROSER2,
DCTD, SAR1B, NECAP2, SSR4, LCE1A, KRTAP6-1, KCNV1, FDXACB1, RPLP2, ACKR4, PEMT, AEBP2, DHRS11, MATN1, PRRT1B, COL20A1, SF3B2, PRR5L, MIIP, UBE2K, NAPEPLD, MTUS2, ARHGEF18, LRRC75B, TEX13D,
NUDT16L1, FAT4, ABCA9, SLC9A7, USP11, COL7A1, ERLN, STAG2, GALR3, RPUSD4, SIRAL1, UNC119B, LGALS9C, HMGN2, CTCFL, OR1S1, GUCY2D, COMMD3-BMI1, TSPAN16, XKR8, STK32C, FAM3C, ENSA, TMEM278, PTPN23,
SAA4, TGIF2LY, FKBP1C, SLC71A1, PITRM1, CKMT2, YIPF6, SNED1, HSD17B3, A1CF, RIMKLA, CFAP68, HSD17B8, TLCD3B, THNSL2, IMPDH2, HS3ST3B1, KLHL10, SMIM5, DYM, IP6K2, STARD6, PPP1CB, TEX264, CCR6,
TTLL4, KIAA1328, AGBL5, TMEM71, ASB12, SEMA4A, CYP27B1, RIMBP2, ZFP1, SIGLEC10, EQTN, FMNL1-AS1, PNN, PPIAL4E, CD300LF, OR52N2, PFDN6, TMEM132A, KRTAP13-2, LCT, SPHK1, MAP1LC3A, APOA1, CEPT1, PTDSS2,
NCCRP1, ODAD3, AMIGO1, CXCL2, ZXDA, CCT3, HSFX1, PDGFRB, ALLC, CALB1, ALOXE3, PLAC1, TRPV3, NRBP1, TSPAN32, OR52K1, CTXN3, RNF115, PTGS1, ASB15, SLC22A12, FN3K, TMEM198, SEC24D, MICAL1,
CLDN34, AIRE, CLIC4, KAT5, THYN1, ACAD8, SYT9, PYROXD2, CCL2, POLI, DNAAF2, CH25H, METAP2, BBS1, TPCN2, ZCWPW2, OIT3, RHEBL1, PLAU, SCRG1, ATP6V1G3, BSG, PRKCG, STX19, HTRA4,
NRAS, PKD1L1, AS3MT, TGFBR3, IKZF2, FLACC1, TRIM49B, TRIM49C, ADARB1, COL26A1, PRPF39, R3HDM4, TSPO, SYCN, FCER1G, FEM1C, CABYR, CCDC175, MRPL1, ZBTB5, MPPED1, FKBP2, YWHAG, ATG16L1, TMEM178A,
ADAD1, SMIM10, ARL6, FOS, KRTAP12-2, NLK, TMEM38A, POLR1D, AMY1B, ALOX5AP, OR9Q1, XPA, GINS4, MCPH1, JPT1, EVPLL, RPTN, POLR2L, MYC, SARS1, CDCA4, RNF222, STX17, OR5F1, UBAP2L,
EDDM3A, KSR1, EVA1C, HS6ST3, ALKBH3, APOA4, BMP10, PHOSPHO2, KLHL23, VRK1, SOCS2, MRPL41, ADORA2B, PSMB10, FYCO1, CSTF3, LONRF3, WDR12, NBEAL1, HS3ST4, PHF20, SERTAD2, LDLRAD4, MYH14, ASPSCR1,
AQP2, IL32, AMY2A, FKTN, CDAN1, NPY, CPXM2, SEC61A2, LANCL3, FITM1, KIAA1143, KIF15, TTC14, BATF, NR1I3, GASK1A, EMP1, SCN1A, NACA, SOAT2, SIL1, TXNRD1, FGF8, GCAT, PGLYRP3,
RAB43, ATP6AP2, CLPB, MRPL44, CDRT4, PTPN22, TULP2, PTP4A2, ZNF691, QSOX2, TPD52L3, NRIP2, LAPTM4B, OR56A4, MPHOSPH9, FHDC1, DPYSL5, RFFL, CCL21, CIMIP2B, EIF5B, CXCR5, DHX34, SYNE4, TAF15,
IL33R, OR5K1, OR52E5, ALPK3, RBBP9, BEAN1, APOBR, VN1R1, IFNAR2-IL10RB, PIAS3, GZMH, SLC6A20, CKS2, OR1L8, MEPCE, FUNDC2, TP53TG5, TTR, ZBTB3, RNF130, MYH3, HKDC1, PMEL, TMCO5A, EEF1A1,
CUTC, NTN5, LHFPL2, GRK2, KRTAP19-5, MLLT3, STRIP1, GPR152, PADI3, MEIS2, OR2J2, PIGQ, NHLRC4, OPALIN, SLC16A9, LZTS1, DIS3L, SLC22A14, OR1G1, SCGB1A1, TNP1, TBXA2R, AZIN1, DDI2, SGTA,
ARHGEF17, RPL23, CFAP53, CGNL1, MYO1H, GAB4, DEFB4A, GXYLT2, MFGE8, KDELR1, GJA1, APOL1, CXCR3, KRTAP9-1, PUF60, ZNF606-AS1, TGM6, CDK8, ADGRG3, CHCHD5, SLCO2B1, CAPN13, FRMD6, CDH6, SLC15A3,
AMBP, DMRTA2, ZNF892, TRIM55, OR6C1, HDGFL1, TBX10, B9D2, DNAAF4, MAL2, STOX2, SMURF1, KRT4, DEFB121, OR8K5, MSMO1, RNF7, KIF18B, DDX43, PRDM1, RNF135, PTEN, APRT, REEP1, ADGRE5,
SPDYE11, SPDYE17, SPDYE12, COX6A1, ZNF575, GLMP, ZNF710, COX7A2, CALM2, BNIP5, ZBTB38, RWDD2A, PGM3, ZFY, ATP1A2, FYB1, METTL9, CARHSP1, ZNF248, ACIN1, SRGN, TAMM41, TMEM164, ELF5, STT3A,
CAPZA2, ZNF704, FBXL15, CCR3, ZNF382, CLEC4M, PRMT5, SLC61A1, FAM163B, SLC50A1, CCDC197, RBAK-RBAKDN, HES3, LCE1C, P3H2, GCN1, KRTAP5-2, NTN3, FOXK1, ITGB7, SDCBP2, RNASEH1, DNAI3, EPS8L1, ETV4,
HECA, MACF1, CD44, OR4D10, AGXT, RTL8A, OR6S1, ASB18, KLRC4-KLRK1, EDC4, CSH1, FGF17, NUDT19, NFAT5, ELAC1, OASL, ARHGAP36, CSP2, DNPEP, ITGA6, OR7D4, E2F4, DTNA, SGCD, SPCS2,
FOXO4, DAPL1, ECHS1, AGGF1, AFF3, TNFRSF1B, ZNF138, SLC26A5, PDK4, SSTR4, PLPPR3, ANGEL2, CHMP1B, COX8C, MID1IP1, MYO19, TARM1, FLT3LG, PAQR8, PCK2, POLR3G, FGD4, TCAIM, FLVCR1, NCOA3,
CCL5, CACYBP, MUC21, RTF1, DIDO1, TAOK2, HIBCH, DTD1, SH3RF2, GJB4, MTHFD2L, HTR1E, BBX, BOLL, DBF4B, OR4C45, SLITRK4, BPI, SLC9B2, PRKD2, NIPAL4, ZDHHC6, SLC6A11, CAPN2, RRH,
CEP85L, PSD2, SAXO6, UGGT2, OR4C3, BCL7C, CFAP99, LSP1, STARD8, NME2, SBK1, SLC39A5, RNF113B, MTRES1, PNPLA5, SNRNP200, SLC49A4, IDH3G, ADCK1, NLRP2B, CRYBB2, OR52B4, ERP44, PGAP1, PTGDS,
CST7, KIR3DL2, S100A9, HYI, C8A, KCNF1, CDC40, FAM47A, ADRB2, CLSPN, SNUPN, LDHB, TAF11L13, TAF11L7, TAF11L6, TAF11L3, RBBP8NL, MADD, SLC4A3, TRAPPC5, ZNF554, EFHC1, DDX53, SIGLEC8, BLTP3A,
ANO2, RDH13, CELF3, LRRC73, FUT4, PIWIL4, SPINK6, MYNN, SDSL, RAD9B, VPS29, PLPP2, OR5P2, ZMIZ1, CEP250, GDF5, MYBPH, BASP1, CLN8, HOXA3, MMACHC, XTBD1, CHIT1, OR1S2, IGFBP2,
RHOBTB2, ADGRE3, MED24, TBC1D4, CCNDBP1, IL17B, ELOA2, ANKS1A, TAF11, IL37, PRR29, APOC3, ACRV1, ABHD17C, S1PR1, PRAMEF11, NDUFS7, MSI2, EFCAB8, ARMCX5, VWC2, TMEM72, TMED7-TICAM2, RGS14, BUB1,
OR9G9, IFIT3, BRMS1L, JMY, DMGDH, FBXL6, CIBAR2, SHISA6, SLX1A, SLX1B, RNFT1-DT, DUSP22, CCDC90B, PAAF1, TCP11X1, C1S, GNL3, MRM1, CCL11, GOLGA6L7, ACP4, PTCD1, ATP5MF, ATP5MF-PTCD1, GPNMB,
HOXD10, H4C7, UBQLNL, HOXD4, BSX, C1QTNF1, NUFIP2, DHX36, AP1M1, MT1F, ZNF174, ZSCAN32, MON1A, HELQ, MRPS18C, SHFL, OR6C2, RIMBP3C, RIMBP3, P3H3, ACR, CDNF, VCX3B, APBB3, SLC35A4,
LRP5, F8, SPATA21, STARD13, KIAA0825, CD6, OR52H1, TINAG, PNPLA2, ZCCHC7, CFHR1, BOLA2B, OR5C1, CMTM3, ABHD5, ARMH2, TMED9, HYAL2, ABCB8, PM20D1, CA14, TMEM156, ZNF286A, IRF2-DT, GPR45,
DLEU7, HHIPL1, UPK1A, OR52N4, CYP4F11, YIPF2, COLQ, SYAP1, PDE6H, LALBA, OR4C46, TACC2, FLRT3, BECN2, MIA3, LZTR1, TSHZ2, MAPRE2, FNIP1, INVS, CAMSAP2, MYT1L, ALDH1B1, AGAP3, CCDC141,
UBE2E2, ACOXL, NOP16, GPKOW, IFI27L2, HMBS, CWH43, IGSF5, CRB2, MYZAP, KRT33B, FOXL3, SELENOH, HPX, RAP1GDS1, PTTG2, PGK1, OR10G9, STXBP2, TGM7, EREG, AJM1, PPP1R18, SMIM10L2B, TMSB15B,
DIO3, TRIM63, CMC4, KCTD18, ITFG2, IRGQ, ACTL8, ITIH3, LPAR4, CDK12, KISS1R, FEZ2, HMG20B, ARHGAP11B, ARHGAP11A-SCG5, THG1L, ECH1, SLC6A1, GHSR, KCNJ4, EPS8L3, ARMC3, OCIAD1, SIGLEC6, MECR,
DLC1, REG1A, OSTF1, NMRK1, SLC2A3, HABP2, INHBC, KRTAP10-11, GARIN5A, SENP1, PF4, TUSC3, PSTPIP1, RTL6, OLR1, CDK19, ZNF638, CCL19, NR4A1, DMD, CACNA1G, HSD17B2, COQ4, VAX2, OR13F1,
UGT1A9, SPAST, AWAT1, BRK1, TEX35, STRIT1, BET1, GIGYF2, SDHAF4, NUTF2, ANKRD62, KIR2DL4, LRRC7, SMOX, RSAD1, GATD1, CEP295NL, SIGLEC16, NAA11, CAMK2N2, SRP68, ZACN, CPLX2, BATF2, PABPC4L,
CLEC1A, OR13G1, RSL24D1, FGF4, NPPB, FKBP5, IMMT, MINDY1, PRUNE1, PPP1R17, SLC25A29, HOOK2, REDIC1, ZC3H12A, OR1L6, KRT72, CDCA8, AIRIM, SEC61G, ADAM11, GAP43, SLC5A4, GTF3C4, TRPT1, HCRT,
RAB7B, CIB3, SNTA1, GNRH1, OR6M1, FRG2B, FRG2, KLF18, KRTAP5-1, PRCC, CSNK1E, PWWP3B, ERI1, SAXO1, RRAGA, PRSS2, TINF2, UGT1A4, FRRS1, NALF2, SMG7, SHF, KANK2, TRUB2, CHCT1,
HECTD4, PTPRC, PRPS1L1, SLC4A4, SLC38A8, CASC3, AGAP5, CCR8, ZNF507, ACER1, MRNIP, GAS2L1, EGFR, MEIG1, ABCA12, SUCO, ATG2A, COL28A1, BMP1, CCDC116, ORC4, CLDN19, POU5F2, SPAG17, MCOLN1,
MASP1, CHTOP, FOXH1, PPP1R16A, PHTF2, TSACC, LMNTD2, OR2T11, PTRH2, HOMER3, KLK2, PIGZ, AGPAT4, CSF1R, FBXO39, SRGAP1, MTNR1B, GRIA1, AMPD3, OR2AE1, ISG20, CDH15, DBNDD2, GALT, SUZ12,
ARHGAP29, GABRG1, LGI2, COPS5, KRTAP5-4, AQP7, TSC2, ATOSA, SGO2, SYT16, GPD2, ATP1B1, ZNF292, FCN2, MT1G, SPATA6L, TMEM35A, SCOC, OCM, LORICRIN, ATAD1, MSANTD3-TMEFF1, CEP19, FAM229B, MYCBP,
LRRFIP2, LCK, RPS27A, KRT2, NLRP3, CDHR4, MAP3K7, ZNF510, NLN, SLC25A13, VASH2, MAVS, NOL9, ASXL1, ENTPD7, GSTO1, TMEM165, ZDBF2, RAB15, DNM1L, DOCK3, HSPA12B, TSC1, RBM27, CEACAM5,
PLXNC1, RAMAC, GPR146, NOSTRIN, PLCB3, LIPN, STEAP1, CTCF, IFITM2, ADORA2A, ZNF620, ZNF619, PPIL4, HRAS, TEX13C, LHFPL5, LPP, CHMP4B, CD99L2, NOTCH2, CRYGA, CRAT, SDC2, CNN3, SPEM1,
PSMA8, MTDH, ABHD13, ZNF880, SLC25A2, CSNK2B, RGS7, KLHDC8A, ZNF35, MCAT, KRTAP21-3, FFAR2, OR2M4, TEX47, SLC39A14, CYP2C19, DDX11, TEX26, JMJD7, JMJD7-PLA2G4B, SLC18A3, FAM209A, TBCCD1, CLPP, HDGFL2,
EBAG9, RFX7, NOL4, PER3, NXN, PPFIA1, TUBA8, GTF2E1, RDM1, RDH11, KRTAP5-7, LY6L, PMM1, HINT3, PLA2G4E, PARP2, UGT2B4, CPXCR1, SPEF2, HUS1, EPN3, GCNT7, PNPLA6, ERMP1, OR52A1,
FAM149A, AP3M2, NME7, BLZF1, L1TD1, ST8SIA1, TACR1, OR1N2, WASH8P, IPO5, ATP5MC1, ZSCAN5A, TERF2, COX6B1, ABCG5, KDM4A, PRM2, ANXA10, WDPCP, HLA-DRB1, NPC1L1, CNOT1, MANBA, SAMD7, PAFAH1B3,
LYG2, ZNF671, CLEC1B, RAB1B, PNKP, KLRB1, ADAMTS15, BTN1A1, LGALS7B, VAMP8, GGCX, UCP1, RLIG1, APOD, SPNS3, EIF3I, ZNF157, TRAPPC6A, BLOC1S3, PADI2, RTEL1, STMN3, DEFA6, JAGN1, MANF,
L3MBTL2, PPARD, DZIP1L, SELENOI, ANGPTL3, PLB1, PLBD2, CENPI, WDR26, GJB2, KRTAP1-5, TMIGD1, QTGAL, RETREG3, TLX2, CTSL, CCR7, RAB32, CDX4, TMEM95, CRYBA4, HELZ2, AHCYL1, LIMK2, SPANXN5,
PIWIL3, TFF3, RFTN1, CEACAM4, MAP2K3, TREML2, CKAP5, PRR14, REG4, DDIT4, SOCS4, DPY19L3, SPATA25, MYH7, ITPRID1, ATP5ME, HYKK, LIAT1, AHSG, FMNL1, DEFB103A, SIRT5, LDLRAD2, GOLGA6L4, CCNL1,
ODF2, NMRK2, BHMT, GNAI3, TEDC1, GPATCH2L, KRTAP22-2, SPAG4, TSNAX-DT, DCUN1D3, LYRM1, ERI2, ASNS, AVPI1, CFAP43, APOBEC3A_B, FOLR3, OR8H2, SLC26A9, SMPD1, TNFAIP8L2-SCNM1, NDUFB7, LAGE3, TTLL9, DUSP15
